UDP-N-acetylglucosamine transmembrane transport
Dictyostelium discoideum, Gene Ontology annotations

The process in which UDP-N-acetylglucosamine is transported across a membrane.

Identifier: GO:1990569
Parent terms: is a pyrimidine nucleotide-sugar transmembrane transport
Aspect: biological process
Evidence codes: IBA biological aspect of ancestor

Genes annotated directly (1):
- DDB_G0275061 (hypothetical protein): involved in, IBA
